Gene set: spindle microtubule (GO:0005876)
Species: Caenorhabditis elegans
Database: WormEnrichr library GO Cellular Component AutoRIF
Set type: genes linked to the term through PubMed papers that mention both

Genes (121):
- ags-3 (Activator of G protein signaling;TPR_REGION domain-containing protein;Tetratricopeptide repeat protein 28)
- air-1 (Aurora kinase)
- air-2 (Aurora/IPL1-related protein kinase 2)
- ajm-1 (Apical junction molecule;Apical junction molecule ajm-1)
- ani-1 (Anillin-like protein 1)
- apc-1 (Anaphase-promoting complex subunit 1)
- aspm-1 (Calponin-homology (CH) domain-containing protein)
- bir-1 (Chromosomal passenger complex protein bir-1)
- bir-2 (Baculoviral IAP repeat-containing protein bir-2)
- bmk-1 (Kinesin-like protein)
- bub-1 (Mitotic checkpoint serine/threonine-protein kinase bub-1)
- cccp-1 (CARD domain-containing protein)
- ccep-290 (uncharacterized protein)
- ccr-4 (poly(A)-specific ribonuclease)
- cdk-1 (Cyclin-dependent kinase 1)
- cdk-11.1 (Cyclin-dependent kinase 11.1)
- ced-9 (Apoptosis regulator ced-9)
- cgh-1 (ATP-dependent RNA helicase cgh-1)
- cls-2 (Protein CLASP-2;TOG domain-containing protein)
- cls-3 (Protein CLASP-3)
- csnk-1 (Casein kinase I gamma)
- cul-2 (Cullin-2)
- cul-3 (Cullin family profile domain-containing protein;Cullin neddylation domain-containing protein;Cullin-3)
- dlg-1 (Disks large homolog 1)
- dli-1 (Dynein light intermediate chain)
- dnc-1 (Dynactin subunit 1;Dynein associated protein domain-containing protein)
- dnc-2 (putative dynactin subunit 2)
- dyn-1 (Dynamin)
- emb-1 (Anaphase-promoting complex subunit emb-1)
- emb-27 (Cell division cycle protein 16 homolog)
- eri-1 (3'-5' exonuclease eri-1)
- F46C5.9 (WD_REPEATS_REGION domain-containing protein)
- fzy-1 (WD repeat-containing protein fzy-1)
- goa-1 (Guanine nucleotide-binding protein G(o) subunit alpha)
- gpa-16 (Guanine nucleotide-binding protein alpha-16 subunit)
- gpb-1 (Guanine nucleotide-binding protein subunit beta-1;WD_REPEATS_REGION domain-containing protein)
- gpc-2 (G protein gamma domain-containing protein)
- gpr-1 (G-protein regulator 1)
- gpr-2 (G-protein regulator 2)
- gsk-3 (Glycogen synthase kinase-3)
- hal-3 (uncharacterized protein)
- hcp-1 (HoloCentric chromosome binding Protein)
- hcp-3 (Histone H3-like centromeric protein hcp-3)
- hecd-1 (E3 ubiquitin-protein ligase;E3 ubiquitin-protein ligase hecd-1)
- him-10 (Kinetochore protein Nuf2 homolog)
- ima-2 (Importin subunit alpha-2)
- klp-15 (Kinesin motor domain-containing protein)
- klp-16 (Kinesin motor domain-containing protein)
- klp-17 (Kinesin motor domain-containing protein)
- klp-18 (Kinesin motor domain-containing protein)
- klp-19 (Kinesin-like protein klp-19)
- klp-7 (Kinesin-like protein)
- knl-1 (Outer kinetochore KNL1 complex subunit knl-1)
- let-711 (CCR4-NOT transcription complex subunit let-711)
- let-99 (Protein let-99)
- lfi-1 (Rootletin-like coiled-coil domain-containing protein)
- lig-4 (DNA ligase IV)
- lin-14 (Protein lin-14)
- lin-28 (Protein lin-28)
- lin-41 (Protein lin-41)
- lin-5 (Spindle apparatus protein lin-5)
- lis-1 (Lissencephaly-1 homolog)
- mbk-2 (Dual specificity tyrosine-phosphorylation-regulated kinase mbk-2)
- mdf-1 (uncharacterized protein)
- mdf-2 (HORMA domain-containing protein;Mitotic spindle assembly checkpoint protein MAD2A)
- mei-1 (Meiotic spindle formation protein mei-1)
- mei-2 (Meiotic spindle formation protein 2)
- mel-26 (Protein maternal effect lethal 26;Protein roadkill)
- mes-1 (Protein mes-1)
- mesp-1 (MEiotic SPindle)
- mex-5 (Zinc finger protein mex-5)
- mex-6 (Zinc finger protein mex-6)
- mix-1 (Mitotic chromosome and X-chromosome-associated protein mix-1)
- nmy-2 (Myosin-11)
- npp-1 (Nucleoporin Nup54 alpha-helical domain-containing protein)
- npp-11 (Nsp1_C domain-containing protein)
- npp-13 (Nuclear pore protein)
- npp-3 (Nuclear Pore complex Protein)
- npp-4 (Nucleoporin p58/p45)
- paa-1 (putative serine/threonine-protein phosphatase PP2A regulatory subunit)
- par-3 (PDZ domain-containing protein;Partitioning defective protein 3)
- par-6 (Partitioning defective protein 6)
- pkc-3 (Protein kinase C-like 3)
- ppfr-1 (Serine/threonine-protein phosphatase 4 regulatory subunit 1)
- ppfr-4 (Serine/threonine-protein phosphatase 4 regulatory subunit ppfr-4)
- pph-4.1 (Serine/threonine-protein phosphatase 4 catalytic subunit 1)
- pph-4.2 (Serine/threonine-protein phosphatase 4 catalytic subunit 2)
- pph-6 (Serine/threonine-protein phosphatase 6 catalytic subunit)
- rfl-1 (NEDD8-activating enzyme E1 catalytic subunit)
- ric-8 (Chaperone ric-8;Synembryn;Synembryn-A)
- rrf-3 (RNA-directed RNA polymerase)
- rsa-1 (Serine/threonine-protein phosphatase 2A regulatory subunit rsa-1)
- rsa-2 (Regulator of spindle assembly protein 2)
- san-1 (BUB1 N-terminal domain-containing protein)
- saps-1 (Serine/threonine-protein phosphatase 6 regulatory subunit)
- sas-1 (C2 domain-containing protein)
- sas-4 (Spindle assembly abnormal protein 4)
- sas-5 (Spindle assembly abnormal protein 5)
- sas-6 (Spindle assembly abnormal protein 6)
- sax-1 (Serine/threonine-protein kinase sax-1)
- sep-1 (Separin homolog sep-1)
- sfa-1 (Branchpoint-bridging protein)
- spd-1 (Protein regulator of cytokinesis 1)
- spd-2 (Spindle-defective protein 2)
- spd-3 (Spindle defective protein 3)
- spd-5 (Spindle-defective protein 5)
- src-1 (Tyrosine protein-kinase src-1)
- tac-1 (Transforming acid coiled-coil-containing protein 1)
- tba-1 (Tubulin alpha chain)
- tba-2 (Tubulin alpha-2 chain)
- tbb-1 (Tubulin beta chain)
- tbb-2 (Tubulin beta-2 chain)
- tcc-1 (Ribosome-binding protein 1)
- tpxl-1 (TPX2 domain-containing protein)
- unc-116 (Kinesin heavy chain)
- unc-33 (Amidohydrolase-related domain-containing protein;Protein unc-33)
- wrm-1 (Armadillo repeat-containing protein wrm-1)
- zen-4 (Kinesin-like protein)
- zyg-1 (putative serine/threonine-protein kinase zyg-1)
- zyg-8 (Serine/threonine-protein kinase zyg-8)
- zyg-9 (Zygote defective protein 9)
